# Meier-Gorlin syndrome

Organism: Rattus norvegicus
Source: Rat Genome Database disease ontology annotations
Evidence codes: ISO sequence orthology; ISS sequence or structural similarity

A syndrome that is characterized by bilateral underdevelopment of the external ear, short stature, absent or underdeveloped patellae and severe prenatal and postnatal growth retardation.

Genes annotated directly (12):
- Bmp5 (bone morphogenetic protein 5): ISS from MouseDO
- Cdc45 (cell division cycle 45): ISO from CTD
- Cdc6 (cell division cycle 6): ISO from CTD PMID:21358632
- Cdt1 (chromatin licensing and DNA replication factor 1): ISO from CTD PMID:21358632; ISO from ClinVar PMID:21358632
- Donson (DNA replication fork stabilization factor DONSON): ISO from ClinVar PMID:25741868
- Fgfr2 (fibroblast growth factor receptor 2): ISO from ClinVar PMID:11781872
- Gmnn (geminin, DNA replication inhibitor): ISO from CTD
- Mcm3 (minichromosome maintenance complex component 3): ISO from ClinVar PMID:25741868
- Mcm7 (minichromosome maintenance complex component 7): ISO from ClinVar PMID:25741868
- Orc1 (origin recognition complex, subunit 1): ISO from ClinVar PMID:21358631; ISO from CTD PMID:21358632
- Orc4 (origin recognition complex, subunit 4): ISO from CTD PMID:21358631
- Orc6 (origin recognition complex, subunit 6): ISO from CTD PMID:21358632

Further genes annotated to more specific terms (3):
- Gins3 (GINS complex subunit 3)
- Mcm5 (minichromosome maintenance complex component 5)
- Szt2 (SZT2 subunit of KICSTOR complex)

Identifier: DOID:0060306
Synonyms: ear, patella, short stature syndrome; EPS; microtia, absent patellae, micrognathia syndrome
Parent terms: is a syndrome; is a Congenital Microtia; is a Micrognathism; is a Growth Disorders
Child terms with annotated genes: Meier-Gorlin syndrome 9 (1); Meier-Gorlin syndrome 10 (1); Meier-Gorlin syndrome 8 (1); Meier-Gorlin syndrome 1 (4); Meier-Gorlin syndrome 2 (1); Meier-Gorlin syndrome 3 (1); Meier-Gorlin syndrome 4 (1); Meier-Gorlin syndrome 5 (1); Meier-Gorlin syndrome 6 (1); Meier-Gorlin syndrome 7 (1)
